# Liver_Sakai08_86genes

Organism: Homo sapiens
Source: GeneSigDB
Tissue: Liver
Study organism: Human
Platform: Custom cDNA Array
Source paper: PMID 19074895, Table31

Table 3. Biological processes for genes up-regulated in PBMCs of HCC patients * T represents tumor-infiltrating mononuclear inflammatory cells. † NT represents non–tumor-infiltrating mononuclear inflammatory cells. ‡ Cellular components predominantly expressed cellular components among 26 immune regulatory cells (T  Th cells; M  macrophage).

Genes (82):
- APAF1 (apoptotic peptidase activating factor 1)
- APBB1 (amyloid beta precursor protein binding family B member 1)
- ATF2 (activating transcription factor 2)
- ATF6 (activating transcription factor 6)
- ATF6B (activating transcription factor 6 beta)
- AXIN2 (axin 2)
- CANX (calnexin)
- CASP1 (caspase 1)
- CASP4 (caspase 4)
- CASP9 (caspase 9)
- CAT (catalase)
- CBX3 (chromobox 3)
- CCR1 (C-C motif chemokine receptor 1)
- CENPB (centromere protein B)
- CENPC (centromere protein C)
- CMC4 (C-X9-C motif containing 4)
- CSE1L (chromosome segregation 1 like)
- CTSS (cathepsin S)
- CUL1 (cullin 1)
- CUL2 (cullin 2)
- CUL5 (cullin 5)
- ESPL1 (extra spindle pole bodies like 1, separase)
- FBXO5 (F-box protein 5)
- GLRX2 (glutaredoxin 2)
- GPX3 (glutathione peroxidase 3)
- GSTT2 (glutathione S-transferase theta 2 (gene/pseudogene))
- HAT1 (histone acetyltransferase 1)
- HIF1A (hypoxia inducible factor 1 subunit alpha)
- HLA-DOA (major histocompatibility complex, class II, DO alpha)
- HLA-DRA (major histocompatibility complex, class II, DR alpha)
- HNRNPA1 (heterogeneous nuclear ribonucleoprotein A1)
- HNRNPDL (heterogeneous nuclear ribonucleoprotein D like)
- HNRNPK (heterogeneous nuclear ribonucleoprotein K)
- HNRNPR (heterogeneous nuclear ribonucleoprotein R)
- HNRNPU (heterogeneous nuclear ribonucleoprotein U)
- HSF2 (heat shock transcription factor 2)
- HSP90AA1 (heat shock protein 90 alpha family class A member 1)
- HSPA4 (heat shock protein family A (Hsp70) member 4)
- ITPR1 (inositol 1,4,5-trisphosphate receptor type 1)
- JAK1 (Janus kinase 1)
- KPNA4 (karyopherin subunit alpha 4)
- LAMTOR3 (late endosomal/lysosomal adaptor, MAPK and MTOR activator 3)
- MAP3K5 (mitogen-activated protein kinase kinase kinase 5)
- MICA (MHC class I polypeptide-related sequence A)
- MICB (MHC class I polypeptide-related sequence B)
- MPHOSPH6 (M-phase phosphoprotein 6)
- MYC (MYC proto-oncogene, bHLH transcription factor)
- NAE1 (NEDD8 activating enzyme E1 subunit 1)
- NCK1 (NCK adaptor protein 1)
- PCNA (proliferating cell nuclear antigen)
- PIGB (phosphatidylinositol glycan anchor biosynthesis class B)
- PIK3CA (phosphatidylinositol-4,5-bisphosphate 3-kinase catalytic subunit alpha)
- PPP3R1 (protein phosphatase 3 regulatory subunit B, alpha)
- PRDX3 (peroxiredoxin 3)
- PTPRC (protein tyrosine phosphatase receptor type C)
- RANBP2 (RAN binding protein 2)
- RNASE4 (ribonuclease A family member 4)
- RNMT (RNA guanine-7 methyltransferase)
- SMNDC1 (survival motor neuron domain containing 1)
- SOD2 (superoxide dismutase 2)
- SRSF1 (serine and arginine rich splicing factor 1)
- ST13 (ST13 Hsp70 interacting protein)
- TACC1 (transforming acidic coiled-coil containing protein 1)
- TCP1 (t-complex 1)
- TLR2 (toll like receptor 2)
- TNPO1 (transportin 1)
- TRAF6 (TNF receptor associated factor 6)
- TXN (thioredoxin)
- UBE2A (ubiquitin conjugating enzyme E2 A)
- UBE2D1 (ubiquitin conjugating enzyme E2 D1)
- UBE2D2 (ubiquitin conjugating enzyme E2 D2)
- UBE2D3 (ubiquitin conjugating enzyme E2 D3)
- UBE2L3 (ubiquitin conjugating enzyme E2 L3)
- UBE2N (ubiquitin conjugating enzyme E2 N)
- UBE2V2 (ubiquitin conjugating enzyme E2 V2)
- UBE3A (ubiquitin protein ligase E3A)
- UPF3A (UPF3A regulator of nonsense mediated mRNA decay)
- USP14 (ubiquitin specific peptidase 14)
- USP33 (ubiquitin specific peptidase 33)
- USP7 (ubiquitin specific peptidase 7)
- USP8 (ubiquitin specific peptidase 8)
- YME1L1 (YME1 like 1 ATPase)
